# p-chloroamphetamine

Organism: Homo sapiens
Source: Probes & Drugs

Targets (4):
- MAOA (monoamine oxidase A): biochemical pActivity 5.4
- SLC6A2 (solute carrier family 6 member 2): biochemical pActivity 6.68
- SLC6A3 (solute carrier family 6 member 3): biochemical pActivity 6.37
- SLC6A4 (solute carrier family 6 member 4): biochemical pActivity 6.52
